GeneRIF Biological Term Annotations
Organism: Homo sapiens
Source: Harmonizome
Statements describing functions of genes distilled from biomedical publications

automimmune: HLA-DQA1, HLA-DQB1, HLA-DRB1
tat1: BCL2L12, HOTAIR, SEPTIN4, SLC26A8
adenosylcobalamin: MTRR, MMUT
mirisc: DDX6, RACK1
s404: AKT1, LMNA
intention: FMR1, SLC6A3
pp27s10: CDKN1B, CDKN2C, GSK3A, GSK3B
mhz: EGR1, IGF1
abscesses: ACVRL1, HSPA1B, NES
crises: BCAM, GCH1, GSTM1, LEP, LRPPRC, OXCT1
sac1: ARFGAP1, PLPP1, SACM1L
pew: ADIPOQ, RETN
galiximab: BCL2L1, NFKB1, SNAI1, YY1
t21911: KMT2A, MLLT1, NRXN1
hypocalciuric: AP2S1, CASR, CDC73, GNA11, MEN1, RET
externa: GJA1, IGFBP3
klc2: KIF5B, KLC2
  kinesin light chain 2. Kinesin is a molecular motor that generates ATP-dependent movement of vesicles and organelles along microtubules. Kinesin consists of 2 light chains, such as KLC2, and 2 heavy chains (see KIF5B; MIM 602809) in a 1:1 stoichiometric ratio (Rahman et al., 1998 [PubMed 9624122]).[supplied by OMIM, Mar 2008] (NCBI Entrez Gene Database, 64837)
t674i: CASP3, MCL1
magea36: CTAG1B, CTAG2, FGFR2, MAGEA3, MAGEC1
pax65a: CTNND2, PAX6
p120e4f: CCNA2, CDKN2A, E4F1, HMGA2, RASSF1
tde2: CDKN1A, SERINC2
mir1825p: MIR182, RECK, SMAD4
cdkn2aip: CDKN2AIP, OR7C2, USP20, CFAP251
  CDKN2A interacting protein.  (NCBI Entrez Gene Database, 55602)
showes: CFTR, NTRK2
s403: ATM, GLRB, GPHN, PRKCA, SQSTM1
alphavirus: ELAVL1, HLA-DRB1
bromide: ADIPOQ, CFH, CXCL8, MMP2, SCN1A, SOX15
  A monoatomic bromine that has formula Br. (Chemical Entities of Biological Interest Ontology, CHEBI_15858)
pancytopenia: CLCN7, RUNX1, TERT
phbs: F2R, PHB1, PHB2
